# vitamin D-dependent rickets

Organism: Rattus norvegicus
Source: Alliance of Genome Resources disease annotations
Evidence codes: IEA electronic annotation

A bone development disease that is characterized by softening and weakening of the bones, hypocalcemia, high levels of parathyroid hormone and hypophosphatemia.

Associated genes (4):
- Cyp3a2 (cytochrome P450, family 3, subfamily a, polypeptide 2): implicated via orthology, IEA based on CYP3A4 (Hsa)
- Cyp3a62 (cytochrome P450, family 3, subfamily a, polypeptide 62): implicated via orthology, IEA based on CYP3A4 (Hsa)
- Cyp3a9 (cytochrome P450, family 3, subfamily a, polypeptide 9): implicated via orthology, IEA based on CYP3A4 (Hsa)
- Vdr (vitamin D receptor): implicated via orthology, IEA based on vdra (Dre)

Further genes annotated to more specific terms (2):
- Cyp2r1 (cytochrome P450, family 2, subfamily r, polypeptide 1)
- Cyp27b1 (cytochrome P450, family 27, subfamily b, polypeptide 1)

Identifier: DOID:0080883
Parent terms: is a bone development disease; is a rickets
Child terms with annotated genes: vitamin D-dependent rickets type 2A (1); vitamin D-dependent rickets type 1A (1); vitamin D-dependent rickets type 1B (1)
